negative regulation of macrophage inflammatory protein 1 alpha production (GO:0071641)
Homo sapiens, miEAA, GO Annotations indirect mature

microRNAs (43):
hsa-miR-4460, hsa-miR-4701-3p, hsa-miR-3943, hsa-miR-876-3p, hsa-miR-6756-5p, hsa-miR-1287-3p, hsa-miR-3689d, hsa-miR-6766-5p, hsa-miR-6880-5p, hsa-miR-6783-5p, hsa-miR-1293, hsa-miR-6736-5p, hsa-miR-140-5p, hsa-miR-141-5p, hsa-miR-615-3p, hsa-miR-4536-5p, hsa-miR-4259, hsa-miR-1251-5p, hsa-miR-6769a-3p, hsa-miR-5684, hsa-miR-6851-5p, hsa-miR-106a-5p, hsa-miR-6745, hsa-miR-1245a, hsa-miR-3165,
hsa-miR-20a-5p, hsa-miR-4323, hsa-miR-17-5p, hsa-miR-4744, hsa-miR-4483, hsa-miR-6741-5p, hsa-miR-6777-3p, hsa-miR-2355-5p, hsa-miR-363-5p, hsa-miR-4286, hsa-miR-6718-5p, hsa-miR-203b-5p, hsa-miR-4509, hsa-miR-323a-5p, hsa-miR-8071, hsa-miR-1262, hsa-miR-7847-3p, hsa-miR-6731-3p
